Organism: Canis lupus familiaris
Source: Gene Ontology annotations
Aspect: molecular function
Evidence codes: IBA biological aspect of ancestor; IEA electronic annotation; ISS sequence or structural similarity

Genes annotated directly (3):
- ACE (angiotensin I converting enzyme): enables, IEA
- TPP2 (tripeptidyl peptidase 2): enables, IEA; IBA
- TPP1 (tripeptidyl peptidase 1): enables, IBA; IEA; ISS PMID:14609438

GO term: tripeptidyl-peptidase activity
Catalysis of the release of an N-terminal tripeptide from a polypeptide.
Identifier: GO:0008240
Parent terms: is a serine-type exopeptidase activity
